Gene list: thyroid (part 2 of 2)
Species: Homo sapiens
Database: Harmonizome dataset GTEx Tissue Gene Expression Profiles
Description: A two-lobed endocrine gland found in all vertebrates, located in front of and on either side of the trachea in humans, and producing various hormones, such as triiodothyronine and calcitonin. (BRENDA Tissue and Enzyme Source Ontology, BTO_0001379)
Set type: tissue
Association: gene-tissue associations by differential expression of gene across tissues
Measurement: gene expression by RNA-seq

High expression, continued:
SZT2, GAPDHP62, ZNF197-AS1, ZNF736, POLK, TNPO1, ZNF490, BRWD1, ARID4B, ARID4B-IT1, ZNF678, TEX38, RPL21P2, FER, RNASEH2B-AS1, DERL2, ASPSCR1, SYNCRIP, AQP4-AS1, RFFL, ZNF814, SYT14, ELMO1, SNHG20, DMTF1, GLT8D1,
CYP27B1, SNHG11, ABCG4, ZNF625, GEMIN4, ING3, PURA, FATE1, MTARC2, PIGH, SLC6A3, GCSHP5, TMT1AP1, ISCA2, TBCK, IFT54, TBCEL, DDX41, POLH, TNRC18P3, RPS12P27, NAV2-AS4, GNA14, SAMD15, MCIDAS,
SPACA5, SLC16A1P1, TDH, THAP1, THAP12P1, MIR567, UBN2, SLC48A1, SFTPD, LINGO2, GGTLC2, NIP7P3, FBXL9P, NRAV, NPEPL1, MIR3918, SP4, NOC3L, SCFD1, MRPS14, CENATAC, MARCKSL1P1, MRPL45P2, VAPB, MEPCE,
CICP22, EPB41L4A, GCFC2, CNPY2, CTAGE9, CCNB1IP1P2, HNRNPA3P14, PTTG1, RN7SK, ATP1A1, ANKRA2, NKX6-1, NAP1L1P1, NUP210L, WSCD2, SLC2A7, WDR25, OR7E4P, CFAP251, TBCAP1, EEF1GP7, PPP1R2P10, ATG2B, VSTM4, UCP3,
PLRG1, BCAM, MIR548K, LINC00452, NEDD8, HMGN2P28, STPG2, USP26, DMAC2L, EEF1A1P38, IGBP1P4, KAT7, SNORD121B, FAR1P1, DMXL1, RPL9P16, TMEM41B, NECTIN3-AS1, GCLM, CSNK1A1P3, PLCE1-AS1, ST7-OT4, ZNF384, GABBR2, PTCHD4,
LIAT1, RPS7P14, SLC25A15P5, YIPF1, STAG3L1, TRAPPC6B, RANP8, RPL15P2, NMRK1, ZNF204P, STK25, ZNF346, TAPT1-AS1, CRYBB3, USP16, ATP5MGP4, ULBP3, AFG3L1P, DOCK1, TYW5, COL9A3, GALNT9, MIR302B, GUSBP3, EP400P1,
ELOCP22, ZNF350, EEF1A1P30, RPL6P7, OTOR, SELENBP1, GCNT1, PDCL3P6, PFN1P6, ILF3-DT, GGT5, MYO1H, SNRK, PIAS2, C5orf63, ARMCX2, SUCLG2P4, GRID1, IQUB, SPCS2P4, FBXO33, TCTA, GOLGA2P5, GLUD1P6, MDH1B,
SAP30L-AS1, NPAP1, RPL15P18, GTF3C4, NRL, TOPORS, TP53BP1, GAGE1, TMEM204, TMEM161A, NACA4P, RNY4P25, RNF121, PAXBP1-AS1, SON, ARHGEF35, NXF1, PLEKHG4B, VAC14, FBXO16, ZNF705B, NTPCR, CDCP2, TUT1, SNORD116-7,
XPO7, ASB3, TBC1D29P, PI4KB, RABGAP1, MIR621, FOCAD, RNVU1-7, F2RL3, PHKG2, ANKRD20A14P, ZNF45, NFXL1, FAM224B, GARIN6, RPL22P19, RPL9P2, BOD1, SLC9C1, HSBP1, PI4KAP1, PLA2G4B, AMY1B, TCF20, SCARNA16,
ZNF639, SLC30A6, POFUT2, LHFPL1, CDH12P2, NAA40, OR52E8, FAM86FP, TMEM147, KCTD21-AS1, ZNF257, MAGI1-AS1, GOLGA8UP, DDX50P1, EFHC1, NPHP1, VN2R19P, COL4A3, ZNF658B, CCDC7, TRIM64FP, STPG3, HNRNPA3P1, HIGD2B, TRIM60P14,
GGA2, ZNF626, PDS5A, RABL3, PCSK4, SIK3-IT1, NDUFB2, PRSS44P, ACP6, GRXCR2, DLG1, SDR39U1, ZMYM1, RPL13P5, DEFB108B, MIRLET7I, RPL31P61, AMMECR1-IT1, DNMT3B, TFG, CICP13, CTBP2P4, TEX19, ABHD11, SNORA62,
GLMN, RNU2-5P, STARD13, DRC3, CASC2, CCNO, QNG1, DICER1-AS1, CTSLP6, NTRK2, SNORA1, ARHGAP31, LOC101928885, DNASE1L1, ZSWIM8, VPS53, ZC3H11B, NAV2, DPH6, HCG25, MBTPS1, WDR97, ZNF570, CHD4, ZNF66,
KLHL18, CICP16, PPP6R2, ZNF630, SWI5, NSUN6, BRWD3, TPM3P1, SLC1A1, NAV2-AS1, DCAF1, RREB1, RPL7P4, SOS1-IT1, ZNF793, ERMAP, NKX2-8, ST7-AS2, FTCDNL1, DDX19B, ATXN7L1, ZNF221, C1QL4, TRIM26, PCGF1,
ADD3, APP, GSTT1, PURB, NSUN4, NIPBL, SUMF2, TDRKH, ZNF135, TAS2R13, RTEL1, LINC00092, ZSCAN1, VN1R83P, HMGN1P36, RPL4P3, BAHD1, ZNF252P, PRORSD1P, ZBED5, CBX3P4, DUSP14, SCARNA17, PRDM16, SLC30A2,
ZNF740, GDAP2, ZDHHC4, CCDC154, THOC2, LONP2, RPL21P134, CAMKMT, LRRC37A, VN1R48P, LYRM9, ZNF546, IFI6, IL9RP2, MAP3K1, WWC2, SMG1, LPIN3, MSANTD3, APBB3, SNTA1, PIK3C2A, HNRNPH1, RASSF9, EDC3,
EIF4BP2, EPHX4, DYRK1A, PCDHA10, MEN1, VN1R84P, PLA2G7, LINC00240, RSPO4, WDR86, CRLF1, BHLHE41, C2orf15, NUP160, TRIM2, CYRIA, DKFZP779L1853, ZNF671, WDR6, INAFM2, NR1D2, ALDH9A1, UPF3AP3, PLCH1, DDX43,
HCG18, BCL2, SNORA29, ENPP7P11, OARD1, ARMC6, BBS5, TMEM263, BBS4, SMAD6, RSRC2, ZNF84, ABTB3, PPT2-EGFL8, SNORD88C, ZC3H7A, BBS1, RNF146, ARHGAP22, C4orf46, H4C15, CCDC157, MIR4469, VN1R80P, NAV2-AS3,
BCL7A, RPL34P34, FUBP1, TAS2R67P, ADAT2, SNX16, TMEM129, DOP1A, CRIPAK, SPG21, TENT5D, GUSBP11, CPAMD8, RPL31P58, VWDE, EEF1A1P9, SH2D4B, RPL23AP64, NEK4, SLC33A1, ELK2BP, APH1B, TFF2, HELZ, AKAP10,
MZF1, CFAP70, SMPD4, HDHD5-AS1, GHDC, ARL2BPP3, D2HGDH, TTC12, RPL6P12, SMAD3, CNTN4-AS1, LIPT1, NDUFA3P1, NSRP1P1, DCAF8, LINC00963, LGI3, CATIP, ZNF350-AS1, RNVU1-14, RND2, ZSCAN5A, ATG4C, ANKHD1, ABHD13,
HECW2, INPPL1, ARF4P2, HMGN2P3, ZFP3, RPEP6, MAPDA, PROX2, FRS3, TMCO4, OR10AD1, ATP5F1EP2, PEX1, ABCA11P, LMO3, WNT11, HCG9, LINC00174, UBTFL6, JRKL, COMMD1, COX5BP3, PAWRP1, POM121L9P, PPIAP9,
MIR598, C2orf68, ZNF2, LINC00865, TAB3P1, TTC14, ALKAL1, RAMP3, CEP170, CAPN10-DT, STPG2-AS1, OR2D2, KRT8P29, HMGB1P14, MRPS10P2, SPATA7, QTRT2, ZSCAN32, FAM230B, POLR2J4, FAM47C, YWHAZP6, HACL1, HSPD1P21, OFD1,
TAS2R10, MUC15, CUL9, SAMD12, ANKEF1, CICP1, SNORA57, NFIA, POM121L4P, COL4A4, ZNF674-AS1, CLEC16A, NBPF12, ITGA3, THEM4, LINC00388, ZSCAN23, TMEM67, PPP1R2, F8A3, TIMM9P2, SCARNA2, MIR2117, WDR27, THUMPD3,
CCT8L1P, LNX1, RBMS3-AS1, KCTD8, UVSSA, KRT18P38, DHRS7B, MRPS11, PTGER4P2-CDK2AP2P2, KIAA0319L, LGMNP1, ZNF527, SULT1C2, ZNF441, KCNK16, HNRNPU, MIR320B2, EDA, MYO5C, PPP1R2B, CPSF7, DNAI7, DUOXA2, ZNF133, C16orf96,
PNISR, RPN2, MAGEA6, ABCB6, TRPC6, FBXO3, PCM1, VN1R82P, DPY30, TEFM, LRRC7, MSH2, PPP2R5E, PBX2P1, SNORA32, NGFR, ZNF776, CCDC110, ATRN, GPATCH11P1, TMEFF1, CCDC85A, PTGR3, WDR19, KLRG2,
ARID1B, MIR943, TIPARP-AS1, SNORD116-17, C11orf65, RBM39, COL25A1, FARP1, RRBP1, RBM25, HNRNPFP1, RNVU1-15, FAM111A, MAN1C1, SARS2, MTRNR2L4, ZNF449, MMRN1, RAD51D, SPDYE6, TMEM205, ILF2P2, PRDX2P3, MMP21, ANKRD62P1-PARP4P3,
PHYKPL, PTPRQ, PLPP3, ZNF226, H2AC15, ARHGEF11, EPPIN, NDUFAF4P4, N4BP2, RPL5P30, ICE2, HINFP, ALG8, MIR4723, PACRGL, SH2D6, OSGEP, ERMP1, LIX1, ZFHX3, HMGN2P20, SCGB2B3P, SFTPC, CBX5P1, CCDC13-AS1,
SRSF5, EIF3J-DT, GVQW1, WDR48, MIR4691, RN7SKP7, USP19, FAM3C2P, SAMD13, ARHGEF19, KARS1P1, LRRC15, SNORA27, PLOD2, PDE6B, RUFY3, ZNF134, NIPA1, CYGB, COG7, RPL5P18, SNRNP35, ACSF2, AKAP8L, SCARNA21,
PPP1R13B-DT, MARCHF6, CLIP4, RPS15AP16, PTPN21, ZNF558, ZNF334, TMEM128, ACRBP, PAXIP1, ZC3H11A, TOGARAM1, SLC35F5, TMEM214, SNRPN, TRMT10A, OR2AJ1, SYTL3, ZFYVE1, USP17L14P, LRRC2, SSC4D, PEX2, PAK3, KDM4C,
ZNF10, TARDBP, MARCHF9, ZNF271P, MLEC, EIF3C, ATN1, LINC00501, OR5BH1P, PARD6G, SNRPFP4, NEURL4, CMTM1, PEX13, YTHDC2, LATS2-AS1, CLIC3, GSTT4, SLC10A7, BDH2P1, ALOX12P2, MAN2C1, FBXO36, SNORA56, SLC25A15,
TAPT1, CHCHD2P5, MIR614, PHEX, ZMYM5, FIZ1, CDS1, ZHX1, BLTP3A, METTL15P1, ZNF564, CNKSR1, SLC25A42, OTUD6B, KIAA0586, RPL21P119, HNRNPA3P9, RNU5A-7P, FGFBP3, OXCT2P1, RLIMP2, PRPF3, SPSB2, CA13, ESCO1,
ZNF837, MIR4730, SRBD1, ZNF554, MYLIP, DDX17, TBXT, GPR61, TMEM253, CUL5, MIR877, CXorf38, MIR3942, RFX4, DDX25, OR2A15P, ZNF572, ZNF235, RNA5SP352, TNP1, LINC00316, OR13C2, PRDX3P4, RPL3P9, LRAT,
PPP1R26P1, SEC14L3, SLC9A3P1, PKNOX2, ATAD3C, CICP3, ALG5, TMX2, RNF185, HNRNPDLP4, MIR378D2, MIR378H, PTRHD1, WBP11P1, ZPBP, IGF1R, MIR4435-2HG, SCARNA1, RS1, IQCE, TRAF2, UBE3A, ZNF224, UBE2F-SCLY, FHIP1B,
MSANTD1, SPA17, POLR3F, PHKB, SLC35H1, BMF, FNDC3A, ANO7L1, WRNIP1, TRMT2B, EIF3LP2, RAB29, ZNF23, UBE2CP3, GABRR3, PMS2P9, KRT83, RPL7P57, ZNF234, CLK2, POM121L14P, XRRA1, GTF3C1, EOLA2-DT, CCDC28A,
SLX1B, ASF1A, PRX, H3P36, IFT172, HNRNPA1P14, CHD2, HSPBAP1, SNORD116-2, RPL12P38, MYCN, ST13P16, RPL7AP66, AK3P2, SKIL, ZNF627, TRAPPC9, SETP16, HNRNPL, DNAAF10, ERO1B, ARRDC1-AS1, DBR1, CELF6, APMAP,
TAS2R15P, ING5, POMGNT1, RPL9P25, C11orf42, DDX3P1, HCG14, LINC00665, OPN1LW, KLK15, GPX3, SNORA18, ASS1P2, RPS17, PRDX5, CHORDC1, ZNF839, SNORD121A, PYGO2, TUBG1P, FRG1BP, HSD3BP5, NUPR2, LIG1, MLST8,
TVP23CP1, COG4, CRYGS, VPS39, DUXAP7, ID1, CC2D1B, MYL4, HFM1, VN2R17P, DNAH6, RTL10, TMEM209, GPR4, PHYHD1, CYP2D8P, LINC00852, CYTH3, CIMIP7, TBCD, MAGED4, CSAG1, FAM180B, TAS2R9, TIAM2,
UBAP2, RPL7AP60, POLR3E, FBN3, C10orf143, ASXL3, MIR4453, ATXN7L2, CRTC1, HMGB2P1, TRIM45, NIPAL3, SKIC8, ATPSCKMT, HMGB3P2, SNX11, TTTY14, GPRC5A, DESI2, TRIT1, MIR345, NKAPP1, CHORDC2P, AAK1, PSMC4,
MTND5P2, MBD1, HOMER3, CNMD, ARFGEF1, ZNF614, RNU5B-1, NPM1P18, MSH3, CHD8, LONRF2P2, SNORD88B, WDR90, PTPN23, FAM47E, HBCBP, RIMKLBP1, WASH5P, HHAT, CDK3, DOC2GP, RNF114, LAMTOR3P1, RNA5-8SP6, SMARCAD1,
RAD21, CRISPLD1, RABL2B, GLUD1P2, SUPT7L, ANKRD61, COL11A2, ZNF487, TECTA, ERVW-1, RAB11B-AS1, KIZ, TRAPPC10, GNG5P3, SYNE4, ANGPT2, LARP4B, SLC35F4, SRRM1P3, SLC26A5, ETFRF1, UCHL3, YBX1P7, PPFIBP2, SLC2A10,
OCIAD1-AS1, SLC7A11-AS1, FAM13A-AS1, TBC1D8B, FBXO4, TXNDC15, SLC44A1, CICP18, MDM4, ZNF345, RTP3, CD2BP2, KHDC1, KRT10-AS1, SNORA81, THRAP3, KHSRPP1, FABP5P3, BEX4, IZUMO1R, SLC25A14, RNA5SP201, MRPL3, JMY, LAMA1,
ZBED3-AS1, CHRNB1, P2RY6, NFYC, OR52V1P, FHIT, PAN3, STK36, RPL30P11, SNORD8, HNRNPA3, ZNF318, HNRNPA1P16, TARDBPP2, EEF1A1P11, LINC01560, KLHL3, DTX2P1-UPK3BP1-PMS2P11, SNORD60, PBX2, GOLGB1, MINDY4, DAP3P1, TRDMT1, CFAP410,
C1orf146, DNAI4, ATF1, NMNAT2, GTPBP8, ADM2, GXYLT1, ZNF540, ZNF962P, EIF5AP4, TMEM178B, TM9SF2, HMG20A, KLHL28, CICP17, KIAA1217, MXRA5, OR13C5, ZMIZ1, PDE1A, NAP1L1P2, GABRB3, KCNQ5-IT1, ZNF462, GREB1L,
KLF13, CAPS2, SPAG5, PJVK, KIAA1671, MIS12, ZNF382, AKR1E2, STAB2, NEBL-AS1, CPLANE2, TMEM123, AHCYP2, MYO5BP2, ZNF547, AK9, HNRNPH3, EML6, TIGD7, MAGED1, AP3D1, DICER1, SENP6, MIR570HG, FBXL4,
SLC4A9, YIPF6, M1AP, SHANK2, ERCC6, ABCA17P, TBCAP2, ZNF839P1, TENM4, ZBTB17, PLCE1, DEPTOR, NPCDR1, CDON, CLDN20, NUB1, ADGRV1, CLHC1, LSM3, PLCH1-AS1, TMEM171, FAM170A, ZNF718, RBM23, SHQ1,
WWC2-AS2, PRSS30P, TUBGCP6, COX6CP1, NPM1P29, HP1BP3, WBP1, DROSHA, RBMX2P2, ARGFXP2, APBB2, GPR75, SUMO1, MDN1, KRABD4, RNA5SP277, SLC25A6P5, ACOX2, FAM184A, PRKCQ-AS1, TTC19, SUPT5H, ZSCAN5DP, FZD6, ATP13A5,
ALS2CL, KCNQ5-AS1, NOP14-AS1, TVP23B, RPS12P28, HNRNPCP4, ZCWPW1, DUXAP1, CFAP119, CCDC121, MFAP3, NDUFB8P1, SLC6A13, DUOXA1, MPV17, RBMS3-AS2, TEAD4, SMG1P1, ASS1P5, SFTPA1, MTCL2, LETMD1, OSBPL9P4, SETDB1, CDH12P1,
BDH2, FLRT1, GPR142, EEF1A1P24, CYP26B1, TARBP2, ACADL, ZNF580, TGDS, EEF1A1P7, MLLT6, G6PC3, NBEAP1, LRTOMT, ACTR8, RFTN1, NAT16, NDUFB2-AS1, RNF2P1, C6orf89, CNTN4-AS2, SDHDP2, GORASP1, DAD1, DUOX1,
RNF138P1, CHRAC1, ZNF571, MTARC1, SMCO4, LHX4, MIR548H1, MVB12A, GPR158-AS1, HULC, WDR93, CCNJP2, ZNF594, COPB1, EBF4, RSL24D1P8, USP17L12, BEX5, ENTREP2, CICP2, ZMYM2, TMEM42, OFD1P17, RPL21P39, SRSF11,
CATSPER2, ACE, PPFIBP1, CIDECP1, ATAD2B, GSAP, ZNF75D, AGO3, KRT8P26, LINC00395, ZNF672, CLK4, LINC00472, UTRN, PIGW, KSR1, HIGD1C, TLE2, MED7, CIB4, NUP210P3, LCAT, PSPN, PRSS16, YBX1P3,
DPRXP5, YAF2, NDUFB1P2, ATP11A, ZNF44, MIR4709, SNORA60, SNTB2, ZNF705G, GON4L, PTGIR, IFT43, OR7E87P, IMMP2L, MIR1255B1, LETM1P2, FEN1P1, ASTE1, CCNC, SLA, RPL5P24, DTWD2, P2RY8, PCDH12, ARHGAP6,
FHIP2B, AVL9, IL36R, BEX2, RPL17P17, FGD6, NPM1P5, OVCH1-AS1, RMND1, MIPEPP3, RPL7P26, IGFBP7, DPY19L2, OCIAD1, ZNF840P, MEGF9, CDK5RAP3, RILPL1, WDR86-AS1, CICP5, METTL1, OLA1P3, TAS2R14, EDF1, MAN2B2,
AGAP6, BMPR1A, YIPF2, CCDC163, PASK, SLC18B1, NOL4, EFR3A, SERGEF, COIL, TRMT10B, ZNF707, LMAN2, MIR568, HSD17B7P2, HOMER1, UROD, STK33, CAPN7, ZNF585A, DNAAF4-CCPG1, ZNF788P, UNC119B, CHKB, PPP1R14C,
IGHE, E2F3, MAMDC4, MIR4426, TRAPPC12, CALCRL, USP51, HMHB1, ANKRD13A, GGPS1, FAM76B, RFX1, KCNJ14, SNORD111, SELENON, ZNF32-AS2, ZBED5-AS1, AGAP14P, JOSD2, RPL9P5, ODAM, DLGAP2, PDIA5, RNU4-1, GOLGA4,
ACKR5, MARCHF7, CCDC122, RPL21P42, PTOV1-AS1, TRAK2, NKAPD1, HNRNPA1P39, C4orf36, MIX23P5, PHLPP2, PRPSAP2, SIK3, FBXL2, SNORD116-30, FKBP1A, PPARGC1A, SYNE1-AS1, ARL4D, FBXO8, SLCO1C1, APOOP1, LINC00482, GRIN2D, LINC02869,
SUZ12, PPP2CB, RPL21P65, LARS1, KNOP1P4, TM4SF18, GPR108, HLCS, UPF3B, PRKAR2A-AS1, EEF1A1P14, RPL21P120, MIR590, ATG10, DNAJC19P8, EOLA1-DT, STEAP4, SNHG9, LINC-ROR, RNY4P8, CUBN, FGF17, SNORD116-6, TRI-TAT2-2, ECHDC2,
PEBP4, FTO-IT1, HMGN1, ZNF589, KLHL10, FAAP100, LGMN, LRRC27, BMPR1AP2, PYCR3, KIAA1614, NAPSA, B3GALNT1, TRPM5, VN1R107P, NUP43, C2CD4C, METTL3, RPS20P35, RNA5SP245, SNORD7, PNN, SDSL, SIAE, SH3RF1,
UBE2E3, MED9, C3orf52, PHC1, MCUR1, STOX2, PRDX3P2, RPEP3, C10orf95, BRPF1, LAMTOR1, CASP9, ZFP36L2, ATP6V0E2-AS1, IGSF22, HNRNPA1P35, TMCO1, SLC6A12, TIMM9P1, SEPTIN2, RLIMP1, L3MBTL4, CLPTM1L, HMGA1P2, USP9Y,
CBX5, RBM12B, OR7E23P, IMMTP1, TCF25, TBC1D13, CXADRP3, SYPL2, PRPF38A, SYCP2L, STX17, ERLEC1, STRBP, KCNQ1, SCARNA6, MST1, MRPL48, ARHGAP29, MTND2P2, PET100, NRON, CTAGE7P, CETP, CNTN4, CCDC32,
ZNF141, ALG10B, SNORA79, JPX, PHC1P1, SMAD4, SEPHS1P6, AGAP10P

Low expression (153):
NUDT2, PRDM14, SLX9P3, SEMG2, PPP1R26P2, SPMIP9, DAZ1, CST11, ACOD1, SAC3D1, GARIN5B, IL17F, DEFB119, LYPD4, PRSS33, MC2R, LINC00917, KRT37, OTOP2, KRT76, SYCP1, POP7, SLC6A18, ADAM3A, PKP2,
TMEM70, POTEH, LINC00518, MIR1908, CST9L, OR10A3, DACH1, STAR, P2RX6, GARIN3, TGM7, CA9, IL6R, IFNA17, CRYGC, SLX9, SMCO2, SEPTIN12, PLD6, SPATA31C1, HOXD12, MID1IP1, EDDM3A, EEPD1, TUBA3C,
ADAM2, MIR202, CCDC185, KPNA7, LCE3E, EIF4EBP1, ZNRF4, SLC17A8, GDNF-AS1, FEN1, OR2M5, QSOX1, GPR119, PRKACG, OR2T3, CCDC70, POTED, PFKFB3, IGHVIII-76-1, MIR1307, SLC7A5, MIR4763, SLX9P1, MRPL16, SLC1A4,
CCDC63, HNF4G, FAHD2B, CXCL6, ADAM18, OR2H1, IRGC, ALPI, DNAJB8, SLC7A4, C16orf90, SLC16A1, GNGT1, PRM2, DLK1, LINC00707, PPP1R3C, HOXD13, SIAH2-AS1, SLC36A3, RPL35AP31, OR4K1, OR5H3P, OR8I2, OR9Q2,
LELP1, SLC35G3, CHCHD3P2, CSF2RBP1, OR8H3, POTEA, CLDN25, ACOT7, TEX55, MC5R, C11orf86, AGXT, H2AC1, OR5T2, DCAF8L2, GRPEL1, SIRPAP1, GAL3ST1, CRYGD, UQCRFS1P1, MAD2L2, RPL10L, GRIK1-AS1, ATP1A4, AFF3,
DUSP9, ADPRHL1, CXCL5, ODF1, NOTUM, OR5K4, TAC3, CPA4, CYP11A1, LINC01549, SIAH2, ANKS4B, MOGAT3, CDC34, FAM222A-AS1, LINC00870, SPACA7, CLGN, ALDH1A3, KIF25-AS1, GH1, OR11A1, GAREM1, ZSWIM2, SACS-AS1,
MIR23B, IFITM10, CYLC2
